Gene set: Naive B cell - Bone Marrow
Species: Homo sapiens
Database: Enrichr library HuBMAP ASCTplusB augmented 2022
Set type: marker genes of a cell type
Resource: https://hubmapconsortium.github.io/ccf-asct-reporter/

Genes (102):
IGHG3, TTC21A, IGHV4-34, BCL2L11, LTK, IL10RA, FCRL3, DOK2, TIGIT, RASGRP1, GPR132, PRDM1, RUBCNL, GVINP1, CD86, ACP5, IGKV3-20, BLK, CYRIA, IGHG1, IL2RB, GFI1, CD79A, CD40, TBX21,
LEF1, IGHV3-7, LILRB1, PATL2, UCP3, MYBPC3, TRAC, LCK, PAX5, UNC5CL, TNF, WAS, CD72, CD5, PLEKHG1, ZAP70, IGKC, CASZ1, FCGR2B, ZNF831, IGLC2, SLAMF1, P2RY10, CYBB, IGLC3,
KLHL14, PDE1B, CPEB3, IGLV1-51, FCMR, ADAP2, HLA-DOB, CD22, SIT1, CD6, RP11-12J10.3, CPNE5, DTX1, SLAMF6, KIF21B, CARD11, MS4A1, CXorf65, SFMBT1, ANO9, ZHX2, BTLA, CD27, FCRL1, SP140,
IL24, CCDC88C, FCER2, IRF4, VIPR1, CCL4, SFMBT2, CD247, PRF1, PPP1R16B, GNLY, CD19, N4BP3, ITGB7, DENND1C, ALOX5, IGHM, OTUD1, CLEC17A, DNAJB13, SPOCK2, CTD-2207O23.3, TCL1A, KCNA3, ABCB4,
IGHA1, CARMIL2
